Organism: Homo sapiens
Source: Harmonizome dataset GO Molecular Function Annotations 2015
Set type: molecular function

Genes (25):
- GNAO1 (G protein subunit alpha o1)
- EDN1 (endothelin 1)
- QRFP (pyroglutamylated RFamide peptide)
- UCN3 (urocortin 3)
- TAC1 (tachykinin precursor 1)
- UCN (urocortin)
- NMU (neuromedin U)
- NPY (neuropeptide Y)
- HCRT (hypocretin neuropeptide precursor)
- SHANK1 (SH3 and multiple ankyrin repeat domains 1)
- GHRH (growth hormone releasing hormone)
- NPPA (natriuretic peptide A)
- NMB (neuromedin B)
- MRAP (melanocortin 2 receptor accessory protein)
- ASIP (agouti signaling protein)
- CCKBR (cholecystokinin B receptor)
- GAL (galanin and GMAP prepropeptide)
- ADCYAP1 (adenylate cyclase activating polypeptide 1)
- GNAS (GNAS complex locus)
- APLN (apelin)
- UCN2 (urocortin 2)
- POMC (proopiomelanocortin)
- MRAP2 (melanocortin 2 receptor accessory protein 2)
- PRLH (prolactin releasing hormone)
- CRH (corticotropin releasing hormone)

Gene list: neuropeptide receptor binding
Interacting selectively and non-covalently with a neuropeptide receptor. (Gene Ontology, GO_0071855)
Link: http://amigo.geneontology.org/amigo/term/GO:0071855
